GO term: subtelomeric heterochromatin
Species: Aspergillus nidulans FGSC A4
Database: Gene Ontology annotations
Description: Heterochromatin that is located adjacent to the telomere, and characterized by methylated H3 histone at lysine 9 (H3K9me2/H3K9me3).
Identifier: GO:0140720
Parent terms: is a heterochromatin; part of chromosome, subtelomeric region
Aspect: cellular component
Evidence codes: IEA electronic annotation

Genes annotated directly (2):
- aof2 (putative lysine-specific histone demethylase Aof2): located in, IEA
- hdaA (histone deacetylase HDA1): is active in, IEA
